Organism: Homo sapiens
Source: miEAA, GO Annotations indirect mature

microRNAs (6):
- hsa-miR-141-5p
- hsa-miR-335-5p
- hsa-miR-452-3p
- hsa-miR-6072
- hsa-miR-670-3p
- hsa-miR-6891-3p

microRNA set: radial spoke assembly (GO:0062177)
